# Adult Grade I Meningioma

Organism: Homo sapiens
Source: DisGeNET, all sources
Class: Neoplastic Process

Score below 0.1, mostly text-mined (6):
AQP4, MKI67, TERT, TP53, MIB1, BRIP1

UMLS: C2347751
